Organism: Homo sapiens
Source: Harmonizome dataset Pathway Commons Protein-Protein Interactions
Set type: interacting protein
Association: protein-protein associations from low-throughput or high-throughput protein-protein interaction data
Measurement: association by data aggregation

Genes (931):
AARS1, ABI1, ABL1, ABRAXAS2, ACADM, ACOX1, ACP1, ACSM3, ACTA2, ACTB, ACTBL2, ACTC1, ACTN1, ACTN4, ACTR2, ACTR3, ADAMTSL4, AFDN, AGFG1, AGL, AGO1, AGO2, AHCY, AHNAK, AIFM1,
AIMP2, AK2, AKAP1, AKR7A2, ALB, ALDH18A1, ALDH2, ALDH3A2, ALDH9A1, ALDOA, ALDOC, ALYREF, AMPD1, ANK2, ANK3, ANKHD1, ANKRD17, ANP32B, ANXA1, ANXA2, ANXA4, ANXA7, AOX1, AP2A1, AP2B1,
APOBEC3B, APOE, APRT, ARCN1, ARF1, ARHGAP32, ARHGEF5, ARL2, ARPC3, ARPC4, ASNS, ATAD3A, ATG3, ATG4B, ATG7, ATP5F1A, ATP5F1B, ATP5F1C, ATP5ME, ATP5MG, ATP5PO, ATXN2L, BABAM1, BABAM2, BAG3,
BCAR1, BCKDHA, BCR, BDNF, BIK, BLNK, BLVRB, BRCC3, BRIX1, BUB3, C18orf32, C1QBP, CAD, CALML5, CALR, CANX, CAPN1, CAPNS1, CAPRIN1, CAPZA1, CAPZB, CARM1, CAT, CBL, CBLB,
CBR3, CBX3, CCAR1, CCDC6, CCT2, CCT3, CCT4, CCT5, CCT6A, CCT7, CCT8, CD2AP, CD34, CDC42, CDC5L, CDK1, CDK4, CFL1, CHCHD3, CHD4, CHMP2A, CHMP4B, CIRBP, CLIC1, CLTA,
CLTC, CLTCL1, CNOT1, COASY, COPA, CORO1C, COXFA4, CPSF6, CPSF7, CRK, CSE1L, CSNK2B, CSTB, CTPS1, CTSA, CTSD, CTSH, CUL3, CYCS, CYP2C8, CYP4Z2P, DAB1, DARS1, DAZAP1, DBN1,
DCAF4, DCBLD2, DCD, DDB1, DDOST, DDX1, DDX17, DDX18, DDX21, DDX39B, DDX3X, DDX5, DDX6, DECR1, DGAT2L7P, DHX15, DHX16, DHX30, DHX9, DIAPH1, DIMT1, DLAT, DLD, DNAJB1, DNAJC10,
DNAJC7, DNM2, DNMT1, DOCK2, DOCK7, DOK1, DRG1, DSC2, DSG1, DSP, DUT, DYNC1H1, EBNA1BP2, ECH1, EDC4, EEF1A1, EEF1A2, EEF1B2, EEF1D, EEF1E1, EEF1G, EEF2, EFTUD2, EGFR, EIF2S1,
EIF3A, EIF3B, EIF3C, EIF3D, EIF3E, EIF3I, EIF3K, EIF3L, EIF4A1, EIF4A3, EIF4B, EIF4E, EIF4G1, EIF4G2, EIF4H, EIF5A, EIF5A2, ELAVL1, ENO1, ENO2, EPDR1, EPHB6, EPN1, EPO, EPOR,
EPPK1, EPRS1, EPS15, EPS15L1, ERBB2, ERBB3, ERBB4, ERLIN1, ESD, ESYT1, ETF1, ETV6, EVL, EWSR1, EXOSC9, EZR, F7, FAM91A1, FARSB, FASN, FBL, FBXO38, FCGR1A, FER, FGF1,
FGFR1, FLCN, FLG2, FLNA, FLNB, FLNC, FLOT1, FLT1, FNIP1, FRS2, FSCN1, FTSJ3, FUBP1, FUBP3, FUS, FYB1, FYN, G3BP1, GAB1, GAB2, GABARAP, GABARAPL1, GABARAPL2, GALK1, GANAB,
GAPDH, GAREM1, GART, GCN1, GFAP, GMPS, GNAI3, GNB1L, GOLGA7, GP1BB, GP6, GPC6, GRAP2, GRB2, GRN, GRWD1, GSN, GSTK1, GSTP1, GTF2B, GTF2I, GYG1, GYS1, H1-10, H1-2,
H1-4, H1-5, H2AC4, H2BC13, H2BC21, H3-4, H4C6, HACD3, HADHA, HADHB, HBA2, HBE1, HBG1, HBG2, HBZ, HCK, HEATR1, HIP1, HIP1R, HLTF, HMGA1, HMGB1, HMGB2, HNF4A, HNRNPA0,
HNRNPA1, HNRNPA2B1, HNRNPA3, HNRNPAB, HNRNPC, HNRNPD, HNRNPDL, HNRNPF, HNRNPH1, HNRNPH2, HNRNPH3, HNRNPK, HNRNPL, HNRNPM, HNRNPR, HNRNPU, HNRNPUL1, HPRT1, HSD17B10, HSD17B4, HSP90AA1, HSP90AA2P, HSP90AB1, HSP90B1, HSPA1B,
HSPA1L, HSPA4, HSPA5, HSPA6, HSPA7, HSPA8, HSPA9, HSPB1, HSPD1, HSPE1, HSPH1, HUWE1, IARS1, IFNAR1, IGF1, IGF1R, IGF2BP1, IGF2BP2, IGF2BP3, IGF2R, IGHG1, IGHG2, IGHM, IGKV1-5, ILF2,
ILF3, IMPDH2, INPP5D, INPPL1, INSR, IPO5, IPO7, IQGAP1, IRS1, IRS4, IST1, ITGA4, ITGA5, ITGB1, ITSN2, JAK2, JUP, KARS1, KBTBD6, KEAP1, KHDRBS1, KHSRP, KIDINS220, KIF2C, KIF3A,
KIT, KPNB1, KRT1, KRT10, KRT13, KRT14, KRT16, KRT17, KRT18, KRT19, KRT2, KRT24, KRT3, KRT4, KRT5, KRT6A, KRT6B, KRT6C, KRT75, KRT76, KRT77, KRT8, KRT82, KRT9, KYAT3,
LAMA5, LARS1, LCP2, LDHA, LDHB, LETM2, LGALS3BP, LGALS7B, LGMN, LMNA, LMNB1, LRP8, LRPPRC, LRRC59, LSM2, LSM3, LTBP4, LYAR, LYN, LYPLA1, LYPLA2, MACF1, MACROD1, MACROH2A1, MAP2K4,
MAP3K1, MAP3K7, MAP4, MAP4K1, MAP4K5, MAPK1, MAPK8, MAPRE1, MARS1, MATR3, MBNL1, MCM3, MCM4, MCM5, MCM6, MCM7, MCMBP, MDH2, MDN1, MEGF6, MEMO1, MIF, MOV10, MRPL19, MRPL43,
MRTO4, MSL1, MSN, MTHFD1, MTREX, MYBBP1A, MYH10, MYH9, MYL4, MYL6, MYO18A, NAA38, NACA, NAP1L1, NAT10, NBR1, NCK1, NCK2, NCOA7, NDUFA2, NEDD4, NEDD9, NEK9, NGF, NIF3L1,
NIPSNAP1, NIPSNAP2, NME1, NONO, NOP56, NOTCH2, NPM1, NQO1, NRF1, NSMAF, NSUN2, NTF3, NTF4, NTPCR, NTRK1, NTRK2, NTRK3, NUCLEOLIN, NUDT1, NUDT21, NUP155, NUP188, NUP205, NUP210, NUP214,
NUP88, NUP93, NUP98, NXF1, PABPC1, PABPC4, PABPN1, PAICS, PARP1, PCBD1, PCBP1, PCBP2, PCMT1, PDCD6, PDCD6IP, PDGFRA, PDGFRB, PDIA3, PDIA6, PES1, PFDN2, PFKL, PFKP, PFN1, PFN2,
PGAM2, PGAM5, PGK1, PHB1, PHB2, PHC2, PHF5A, PHGDH, PICALM, PIK3R1, PIK3R2, PIN1, PIP, PKM, PKP1, PLCG1, PLEC, PLEKHA1, PLOD1, PLOD3, PLS3, PLSCR1, PMVK, POF1B, POLR1D,
POLR2A, PPA1, PPFIBP2, PPIA, PPID, PPIH, PPIL1, PPIL4, PPM1G, PPP1CA, PPP1CB, PPP1CC, PPP2CA, PPP2R1A, PPP2R2B, PPT1, PRDX1, PRDX2, PRDX3, PRDX4, PRDX6, PRKCI, PRKDC, PRMT1, PRMT5,
PRPF19, PRPF3, PRPF38B, PRPF39, PRPF8, PRPH, PRRC2C, PSMA1, PSMA3, PSMA4, PSMA5, PSMA6, PSMA7, PSMB1, PSMB2, PSMB5, PSMB6, PSMC3, PSMC5, PSMC6, PSMD12, PSMD13, PSMD3, PSMD9, PSME3,
PTBP1, PTEN, PTGES3, PTK2, PTPN1, PTPN11, PTPN23, PUM1, PWP1, PXN, PYCR1, QKI, QPCT, RAB15, RAB1A, RAB33B, RAB35, RAB39A, RAB5C, RAB7A, RAC1, RAC2, RACK1, RAE1, RAF1,
RALY, RAN, RANBP1, RANBP6, RAP1A, RAP1B, RAP2A, RAP2B, RAP2C, RAPGEF1, RARS1, RASA1, RAVER1, RBBP4, RBBP6, RBM14, RBM3, RBM34, RBM39, RBM4, RBMX, RBMXL2, RCBTB1, RCC1, RCC2,
RCN2, RDX, RELN, RFC4, RHOA, RHOB, RHOC, RO60, RPA1, RPL10A, RPL10L, RPL11, RPL12, RPL13, RPL13A, RPL14, RPL15, RPL17, RPL18, RPL18A, RPL19, RPL21, RPL22, RPL23, RPL23A,
RPL24, RPL26, RPL27, RPL27A, RPL28, RPL3, RPL30, RPL31, RPL32, RPL35, RPL36, RPL38, RPL4, RPL5, RPL6, RPL7, RPL7A, RPL8, RPLP0, RPLP1, RPLP2, RPN1, RPS10, RPS11, RPS13,
RPS14, RPS15A, RPS16, RPS17, RPS18, RPS19, RPS2, RPS20, RPS21, RPS23, RPS24, RPS25, RPS26, RPS27, RPS28, RPS3, RPS3A, RPS4X, RPS5, RPS6, RPS6KB1, RPS7, RPS8, RPS9, RPSA,
RPTN, RSL1D1, RTCB, RUVBL2, S100A11, S100A16, S100A7, S100A8, S100A9, SAMHD1, SAR1B, SARS1, SART3, SCAP, SCML2, SDCBP, SDHA, SDHB, SEC23A, SEC24A, SEC24B, SEC24C, SEC61B, SERBP1, SERPINB13,
SERPINB2, SERPINB3, SERPINB4, SF1, SF3B3, SFN, SFPQ, SHANK3, SHC1, SLC25A3, SLC25A5, SLIRP, SMARCA4, SMARCA5, SMCHD1, SND1, SNRNP200, SNRNP70, SNRPA1, SNRPB, SNRPC, SNRPD1, SNRPD2, SNRPD3, SNRPE,
SNRPF, SNRPG, SNU13, SNX3, SOS1, SOS2, SPTAN1, SPTBN1, SQSTM1, SRI, SRP14, SRP68, SRP9, SRRT, SRSF1, SRSF3, SRSF5, SRSF6, SRSF7, SRSF9, SSB, SSBP1, SSR4, STAT5A, STAT5B,
STBD1, STIP1, STMN1, SUPT16H, SYK, SYNCRIP, TAF1, TAF15, TAGLN2, TARDBP, TARS1, TBC1D15, TBC1D2B, TCERG1, TCP1, TENM3, TEX10, TF, TFAM, TFG, TFRC, TGFB1I1, TGM1, TIA1, TIAL1,
TIMM50, TLN1, TMED10, TMEM160, TMPO, TNPO1, TNRC6B, TNS2, TOMM34, TOP1, TOP2A, TPR, TRA2A, TRAP1, TRIM21, TRIM28, TRIP12, TTC9C, TTLL12, TUBA1C, TUBA4A, TUBB, TUBB1, TUBB4B, TUBB6,
TUFM, TXN, TYK2, TYMS, U2AF2, U2SURP, UBA52, UBAP2L, UBC, UBE2M, UBE2NL, UBR4, UCK2, UPF1, USP14, USP19, USP7, UTP18, VAMP8, VAPA, VARS1, VCAM1, VCP, VDAC2, VIM,
VLDLR, VPS35, VTA1, VTN, WAC, WAS, WBP2, WDR11, WDR36, WDR45B, WDR77, WIPF1, XPO1, XPO5, XRCC5, XRCC6, XRN2, YAE1, YARS1, YBX1, YES1, YLPM1, YTHDC2, YTHDF2, YWHAB,
YWHAE, YWHAG, YWHAZ, YY1, ZAP70, ZNF207

Set: CRKL
v-crk avian sarcoma virus CT10 oncogene homolog-like. This gene encodes a protein kinase containing SH2 and SH3 (src homology) domains which has been shown to activate the RAS and JUN kinase signaling pathways and transform fibroblasts in a RAS-dependent fashion. It is a substrate of the BCR-ABL tyrosine kinase, plays a role in fibroblast transformation by BCR-ABL, and may be oncogenic.[provided by RefSeq, Jan 2009] (NCBI Entrez Gene Database, 1399)
Link: http://www.ncbi.nlm.nih.gov/gene/1399
